Organism: Homo sapiens
Source: Enrichr library Orphanet Augmented 2021
Set type: genes associated with a disease
Resource: http://www.orphadata.org/

Genes (105):
ABL1 ADAMTS7 ANKRD13B ANKRD52 ARHGDIA ATN1 B4GALT2 BAG6 BCL9 CARM1 CASKIN2 CBX2 CDH24 CDK16 CHERP CIZ1 CNOT12 CPSF1 CSNK1E DAG1 DBN1 DCTN1 DLGAP4 DVL3 FAM234A
FGD1 FOXP4 FSCN1 FZD2 GANAB GIT1 GLIS2 GPSM1 HNRNPA0 HNRNPUL1 HYAL2 ISYNA1 KDELR1 KHSRP KLC2 LLGL1 LMNB2 LRFN3 LZTS2 MAPK7 MARVELD1 MEN1 MEX3B MEX3D MLLT1
MN1 MTA1 NLGN2 NT5DC2 PCGF2 PDGFB PELP1 PPP2R1A PPP2R5D PRCC PRKCSH PRR12 PSMD3 PTMS PTOV1 PTPN23 RNF26 SCAF1 SELENON SETD1A SF3A2 SGTA SH3GL1 SIX5 SMARCB1
SMARCD1 SMARCE1 SORBS3 SOX12 SPINDOC SREBF2 SUFU TAB1 TAF6 TCF3 TEAD2 TMEM184B TMEM201 TRAF7 TRIM28 TTYH3 TUBB UBA1 UBQLN4 USP5 VAT1 WIZ ZBTB12 ZDHHC8 ZMYM3
ZNF205 ZNF358 ZNF629 ZNF768 ZNF777

Gene set: Familial multiple meningioma ORPHA:263662
